Relations of Homo sapiens SPRR1A in curated interaction databases, through Pathway Commons

SPRR1A interacts with ACTA1 (HPRD) [PMID 11850458]; ATF2 (BIND) [PMID 15546613]; CCR1 (BioGRID) [PMID 33961781]; DDX24 (BioGRID) [PMID 35864588]; DUX4 (BioGRID) [PMID 26816005]; E2F1 (BIND) [PMID 11799066, 11799067, 15706352, 15731768]; E2F2 (BIND) [PMID 15706352]; E2F3 (BIND) [PMID 15706352]; E2F4 (BIND) [PMID 11799066, 11799067, 15525513, 15706352, 15782160, 15861133]; EGFR (IntAct/BioGRID) [PMID 24189400]; EGR2 (BIND) [PMID 11909874]; EGR3 (BIND) [PMID 11909874]; ELAVL1 (BioGRID) [PMID 19322201]; FOXM1 (BIND) [PMID 15654331]; GABPA (BioGRID) [PMID 33961781]; GLIS1 (IntAct/BioGRID) [PMID 32296183]; JARID2 (BIND) [PMID 15542826]; JUN (BIND) [PMID 15546613]; KDM5A (BIND) [PMID 15949438]; MBD1 (BIND) [PMID 14633992]; MECP2 (BIND) [PMID 14633992]; MED6 (BIND) [PMID 15808511]; MRM1 (BioGRID) [PMID 33961781]; NFKB1 (IntAct) [PMID 25609649]; NHLRC2 (BioGRID) [PMID 31594818].
SPRR1A interacts with NUDT3 (BioGRID) [PMID 33961781]; PARP1 (BIND) [PMID 15808511]; POLR2A (BIND) [PMID 15899964]; RB1 (BIND) [PMID 15949438]; RBL2 (BIND) [PMID 15525513, 15861133]; RHOBTB1 (BIND) [PMID 15949438]; RNF2 (BioGRID) [PMID 24457600]; SMARCA4 (BIND) [PMID 15780937]; ST6GALNAC6 (BioGRID) [PMID 33961781]; TAF1 (BIND) [PMID 15899964, 15988478]; THRA (BIND) [PMID 15808511]; ZBTB33 (BIND) [PMID 15543138].